Cell type: Regulatory innate lymphoid cell, Kidney
Species: Homo sapiens
Database: CellMarker 2.0
Cell Ontology: CL:0001065
Papers: Regulatory innate lymphoid cells suppress innate immunity and reduce renal ischemia/reperfusion injury. Kidney international 2019 (PMID 31685310)
Tissue: Kidney
Condition: normal

Marker genes (3):
- IL7R (interleukin 7 receptor): reported as CD127; experiment (PMID 31685310)
- IL10 (interleukin 10): reported as IL-10; experiment (PMID 31685310)
- KLRB1 (killer cell lectin like receptor B1): reported as CD161; experiment (PMID 31685310)
